Organism: Homo sapiens
Source: Harmonizome dataset HMDB Metabolites of Enzymes
Set type: metabolite
Association: protein-metabolite associations by manual literature curation
Measurement: association by literature curation

Genes (34):
APOA1, APOA4, APOA5, APOB, APOC3, APOE, CD36, CEL, CES1, CETP, CPT1A, CPT1B, CPT2, DGAT1, DGAT2, LIPA, LIPC, LIPE, LIPF, LIPG, LPL, MGLL, MOGAT1, MOGAT2, MOGAT3,
MTTP, P4HB, PLB1, PNLIP, PNLIPRP1, PNLIPRP2, PNPLA3, PNPLA4, SLC27A1

Gene set: TG(18:3(6Z,9Z,12Z)/20:4(8Z,11Z,14Z,17Z)/18:3(9Z,12Z,15Z))
Link: http://www.hmdb.ca/metabolites/HMDB53202
